Gene list: protein targeting to vacuole (GO:0006623)
Species: Caenorhabditis elegans
Database: WormEnrichr library Coexpression Predicted GO Biological Process 2018
Set type: genes predicted for the term from their co-expression with genes already linked to it

Genes (73):
csb-1, scc-3, prp-8, let-363, pig-1, npp-21, icp-1, ubr-5, pole-1, let-502, athp-2, phf-10, ced-5, gon-4, sftb-1, plk-1, pbrm-1, hcp-6, mdt-20, unc-40, unc-71, dcr-1, emb-5, capg-1, thoc-2,
npp-10, ztf-8, rbr-2, pola-1, top-1, scc-1, dpy-26, ani-1, gcn-2, dhc-1, jmjd-2, apr-1, top-2, smc-4, wnk-1, mes-4, daf-15, fcd-2, npp-6, tbck-1, sdc-1, sur-2, lin-38, bmk-1, trr-1,
lex-1, tam-1, him-1, let-418, pqn-80, depd-5, cbp-1, spr-5, mix-1, rod-1, ssl-1, apc-17, apc-1, atm-1, aspm-1, dpy-22, evl-14, lin-13, isw-1, tim-1, sin-3, wdr-20, sld-5
